Organism: Homo sapiens
Source: Probes & Drugs

Targets (9):
- ALDH1A1 (aldehyde dehydrogenase 1 family member A1): biochemical pActivity 4.55
- MAPT (microtubule associated protein tau): biochemical pActivity 4.7
- TIMM23 (translocase of inner mitochondrial membrane 23): biochemical pActivity 5.15
- RORC (RAR related orphan receptor C): biochemical pActivity 5.25
- KMT2A (lysine methyltransferase 2A): biochemical pActivity 4.4
- KDM4E (lysine demethylase 4E): biochemical pActivity 4.4
- TIMM10 (translocase of inner mitochondrial membrane 10): biochemical pActivity 4.81
- FTL (ferritin light chain): biochemical pActivity 4.55
- MEN1 (menin 1): biochemical pActivity 4.4

Compound: PD231838
